generation of ovulation cycle rhythm (GO:0060112)
Mus musculus, miEAA, GO Annotations indirect mature

microRNAs (15):
mmu-miR-128-3p, mmu-miR-130a-3p, mmu-miR-130b-3p, mmu-miR-148a-3p, mmu-miR-148b-3p, mmu-miR-152-3p, mmu-miR-19a-3p, mmu-miR-19b-3p, mmu-miR-301a-3p, mmu-miR-301b-3p, mmu-miR-466f-3p, mmu-miR-466q, mmu-miR-467f, mmu-miR-669c-3p, mmu-miR-672-3p
